Gene list: aldicarb resistant WBPhenotype:0000017
Species: Caenorhabditis elegans
Database: WormEnrichr library Phenotypes WormBase 2018
Set type: genes associated with a phenotype

Genes (236):
dig-1, ogdh-1, cab-1, F13A2.4, eat-5, ulp-4, taf-5, mir-4932, pph-6, flp-1, glr-4, wdr-23, arr-1, pbo-1, pept-1, unc-32, nlp-12, fsn-1, H08M01.1, unc-108, M117.3, sbt-1, tap-1, gsa-1, inx-16,
sos-1, unc-7, lron-4, miro-3, rps-19, cdk-5, ins-22, slo-1, kin-18, daf-7, drl-1, K10B4.3, unc-78, nab-1, skr-3, tam-1, cam-1, pat-6, nlp-21, D1081.4, Y69E1A.3, snb-1, unc-3, eel-1, slmp-1,
ubc-25, egl-3, aps-2, pqn-13, wwp-1, nep-1, unc-13, nra-4, ZK809.8, par-3, T08B1.4, vps-32.2, spc-1, unc-18, let-60, inx-10, sphk-1, F35A5.8, mrp-5, C24H11.1, stam-1, unc-115, ccb-1, pdzd-8, R12C12.9,
Y81G3A.6, gakh-1, pacs-1, osm-9, pxf-1, M03B6.4, unc-31, aps-1, C25A8.5, rfip-2, vps-20, gsp-1, cha-1, inx-15, usp-46, tnsl-1, ric-7, syd-9, ins-19, Y61A9LA.5, arx-3, rle-1, C27B7.7, R02C2.1, fkh-8,
K06H7.8, exoc-8, F23H11.4, unc-11, agef-1, dlc-1, klc-1, F28C6.8, T24B8.7, miro-1, pkc-1, exc-7, exoc-7, R10H10.4, duo-2, syd-2, rbf-1, rab-3, npp-6, aex-3, rack-1, srpa-72, ppm-1.H, wdfy-2, tbc-7,
fshr-1, T25B9.5, unc-41, apa-2, frm-8, unc-26, daf-42, cpsf-4, egl-4, slc-36.2, unc-17, unc-73, pamn-1, pxn-2, gsk-3, rpl-41.2, C24H11.2, ser-7, myo-1, cho-1, unc-2, figo-1, zig-7, sad-1, acy-1,
unc-29, end-1, par-5, hid-1, unc-1, pdhk-2, ins-31, unc-104, fer-1, hlb-1, inx-8, unc-64, C06A1.3, rskn-2, ketn-1, rab-10, pptr-1, D1081.12, rpt-3, myo-6, kel-3, egl-15, F42G4.6, smn-1, csnk-1,
nrfl-1, gskl-2, unc-63, did-2, let-70, mat-3, nasp-1, smap-1, C11E4.7, nep-6, apm-1, T28D6.6, hgrs-1, vps-4, apb-1, miro-2, max-2, unc-68, F54G2.1, egl-30, Y4C6A.1, shc-3, snn-1, prx-2, Y71H2AL.2,
ric-4, vps-26, nemp-1, epic-1, daf-15, droe-4, T20F5.7, unc-75, skr-7, C34F11.5, exc-6, mpk-1, dkf-2, egl-10, pen-2, pcca-1, Y81G3A.1, unc-10, mth-2, bpnt-1, unc-36, drp-1, sorf-2, dnbp-1, C56G2.15,
bcc-1, dys-1, hpk-1, ehs-1, daf-19, egl-21, nra-2, egl-8, hum-1, T27A3.5, txt-1
